Gene set: establishment of spindle localization (GO:0051293)
Species: Caenorhabditis elegans
Database: WormEnrichr library GO Biological Process AutoRIF
Set type: genes linked to the term through PubMed papers that mention both

Genes (12):
ccep-290, dyn-1, mex-5, ooc-3, ooc-5, par-1, par-3, par-5, par-6, pkc-3, pph-4.1, pph-4.2
